# neuronal ECM variant

Organism: Caenorhabditis elegans
Source: WormBase phenotype annotations

Any variation in makeup, density or area of the ECM lending structure to neurons compared to control animals. In C. elegans, the neuronal ECM is sometimes referred to as a mantle.

Genes whose perturbation gives this phenotype (1):
- mec-1 (BPTI/Kunitz inhibitor domain-containing protein;CRE-MEC-1 protein;Papilin): (allele) WBPaper00000502

Identifier: WBPhenotype:0001534
Parent terms: is a extracellular matrix variant
